1-alpha,25-dihydroxyvitamin D3 24-hydroxylase activity
Mus musculus, Gene Ontology annotations

Catalysis of the hydroxylation of C-24 of 1-alpha,25-hydroxycholecalciferol (25-hydroxyvitamin D3; calcitriol).

Identifier: GO:0030342
Synonyms: 1,25-(OH)2D3 24-hydroxylase activity; calcitriol 24-hydroxylase activity
Parent terms: is a vitamin D 24-hydroxylase activity
Aspect: molecular function
Evidence codes: IBA biological aspect of ancestor; IEA electronic annotation; ISO sequence orthology; ISS sequence or structural similarity

Genes annotated directly (1):
- Cyp24a1 (cytochrome P450, family 24, subfamily a, polypeptide 1): enables, ISS; IBA; ISO; IEA
